Organism: Canis lupus familiaris
Source: Gene Ontology annotations
Aspect: biological process
Evidence codes: IEA electronic annotation; ISS sequence or structural similarity

Genes annotated directly (2):
- SOX9 (SRY-box transcription factor 9): involved in, ISS
- FOXI3 (forkhead box I3): involved in, ISS

Genes annotated directly: involved in, IEA (6):
- ALX4 (ALX homeobox 4)
- DLX3 (distal-less homeobox 3)
- FZD3 (frizzled class receptor 3)
- INHBA (inhibin subunit beta A)
- TGFB2 (transforming growth factor beta 2)
- WNT10A (Wnt family member 10A)

Further genes annotated to more specific terms (7):
BCL2, HDAC1, KRT25, KRT27, KRT28, PLA2G10, RHBDF2

GO term: hair follicle development
The process whose specific outcome is the progression of the hair follicle over time, from its formation to the mature structure. A hair follicle is a tube-like opening in the epidermis where the hair shaft develops and into which the sebaceous glands open.
Identifier: GO:0001942
Parent terms: is a hair cycle process; is a animal gross anatomical part developmental process; part of skin epidermis development
Child terms with annotated genes: hair follicle morphogenesis (9); hair follicle placode formation (1)
